Organism: Homo sapiens
Source: miEAA, miRBase Seed family mature

microRNAs (1):
- hsa-miR-3611

microRNA set: UGUGAAG
